Disease: gastrinoma
Species: Caenorhabditis elegans
Database: Alliance of Genome Resources disease annotations
Description: A neuroendocrine tumor that results in an overproduction of gastric acid.
Identifier: DOID:5577
Synonyms: gastrin cell tumour; Gastrinomas; Gastrin Producing Tumor; Gastrin-Producing Tumors; gastrin secreting tumor; malignant gastrinoma
Parent terms: is a neuroendocrine tumor; is a pancreatic endocrine carcinoma
Evidence codes: IEA electronic annotation

Associated genes (5):
- agt-1 (Methylated-DNA--protein-cysteine methyltransferase): implicated via orthology, IEA based on MGMT (Hsa)
- daf-2 (Insulin-like receptor subunit beta;Protein kinase domain-containing protein;receptor protein-tyrosine kinase): marker via orthology, IEA based on IGF1R (Hsa)
- F11E6.8 (Protein kinase domain-containing protein;Serine-threonine/tyrosine-protein kinase catalytic domain-containing protein): marker via orthology, IEA based on MET (Hsa)
- fdgt-1 (Facilitated glucose transporter protein 1): marker via orthology, IEA based on SLC2A2 (Hsa)
- R09B5.11 (Facilitated glucose transporter homolog): marker via orthology, IEA based on SLC2A2 (Hsa)
